Organism: Homo sapiens
Source: Gene Ontology annotations
Aspect: molecular function
Evidence codes: EXP inferred from experiment; IBA biological aspect of ancestor; IDA direct assay; IEA electronic annotation; NAS non-traceable author statement

Genes annotated directly (1):
- APTX (aprataxin): enables, IDA PMID:16547001; IDA PMID:16964241; IDA PMID:17276982; IDA PMID:17519253; 3 more

Complexes and other annotated entities (1):
- XRCC1 DNA repair complex: enables, NAS PMID:33087283

GO term: DNA 5'-adenosine monophosphate hydrolase activity
Catalysis of the reactions: a 5'-end adenosine-5'-diphospho-5'-2'-deoxyribonucleoside-DNA + H2O = a 5'-end 5'-phospho-2'-deoxyribonucleoside-DNA + AMP + 2 H+; and: a 5'-end adenosine-5'-diphospho-5'-ribonucleoside-2'-deoxyribonucleotide-DNA + H2O = a 5'-end 5'-phospho-ribonucleoside-2'-deoxyribonucleotide-DNA + AMP + 2 H+. Nucleophilic release of a covalently linked adenylate residue from a DNA strand, leaving a 5' phosphate terminus.
Identifier: GO:0033699
Synonyms: DNA 5'-adenylate hydrolase activity
Parent terms: is a pyrophosphatase activity
